DCP1A (decapping mRNA 1A) (part 2 of 3)
Homo sapiens, TFLink, small- and large-scale evidence

Targets, continued:
MAF1, HYLS1, MAP7D3, RMDN1, SCAMP4, ASPH, NIP7, H2AZ2, MLEC, AKAP1, SRD5A3, ARHGEF2, DTNB, SDHAF2, PROSER3, RGS7, RPS13, MTCL1, ANAPC16, TREX1, SH3D19, CRIPT, GATAD1, TANK, HES5,
ATP5F1E, RFX3, PIAS1, DLEU1, ATP11A, PSMB4, GFOD2, TMEM87B, DPF2, MAPK1IP1L, POLR3F, TIPRL, ZFP36L2, DEAF1, AP3D1, NELFA, ESS2, ARSG, IGF2BP3, RNF11, C17orf75, ZMYND12, EIF3M, PPP1R11, NUP214,
DHRS13, GAA, MCRIP1, RPP30, TAF1B, REPS1, SPATA2L, SOX12, RMND5B, SPCS1, MSC, ELF1, CPSF4, RHOQ, CCDC28A, NDUFB3, ZNF484, NLRC5, LAT2, BTBD1, CIAO3, MID1IP1, RTN4IP1, DNAJC25-GNG10, SLC18A2,
LRRC20, HESX1, ZSCAN30, FUT8, ARHGAP4, MISFA, SPACA9, ETV6, FREY1, WDR11, GEMIN8, TMEM132A, HS3ST3A1, ZNF497, ADK, ZNF800, ARHGAP19, HSPBAP1, RAB39A, SYT7, HOXA4, ILF2, ZEB1, AGTPBP1, PTRH2,
VTI1A, CCDC13, METTL17, RPS25, AASDHPPT, PARVB, LIPT1, PPP1R13L, ARHGAP26, NOP56, CSDE1, PRPSAP1, POLE, TM9SF4, C18orf54, BCL9L, GCN1, CDNF, USO1, LDLRAD4, PATZ1, CCDC110, MANBAL, HECW2, DENR,
SLC25A46, FGF9, MEF2B, AASS, CDC27, ZC3H8, DCP1A, KLHL2, TBL2, IPO9, CDC23, SIAH1, NDUFS3, ANAPC7, FHL2, SLTM, MAPRE2, RPL35, MACROH2A2, N4BP2, GID8, ABHD14B, TBX2, ZNF45, SHB,
NEK10, PEDS1-UBE2V1, DLL3, LEPR, ATG14, ZW10, PPP1R14C, GRTP1, MRPL34, DNAJC27, TMTC4, COL1A1, TSG101, CLCN2, C5orf22, SELENOK, ZCCHC12, CYB561D1, PFDN1, UTS2B, CUL2, TBK1, CENPC, TLN2, TMEM178B,
NDUFB5, AKAP13, ZNF423, LRRIQ3, TNKS, MANEA, FKBP1A, TAF6L, AGGF1, ELK4, ATP8B3, KDM4A, CHMP5, TMEM106B, GLRX5, MVD, EPHX2, B4GALNT4, MORC3, RPAP3, LRPAP1, ZNF333, POLB, ZNF134, TUBB3,
TMEM115, GALNT1, CDC37, CCDC47, SATB2, TCF25, DCAF17, YARS2, CNPY2, MSANTD4, ZNF655, MTF1, ANKRD18B, FANCE, TCF12, ALG3, TMEM63C, SHISA4, FIBP, TNNC2, IDUA, MCAT, MGA, WBP2, CHMP1A,
KAT2B, UPF3A, CCDC59, THG1L, ZNF671, SYT17, ZDBF2, CEP290, DDIT4L, MGAT5B, RING1, TMEFF2, SHE, GPATCH8, ATG4D, RALGDS, EME2, MAP9, MIEF2, TNFRSF13C, TIMM21, HDAC3, COG1, MYH9, MCEE,
TNPO3, PRMT7, DHRSX, P3H4, PYCR3, HYPK, SGK1, CLPSL2, PCTP, PLPPR2, UBE2Z, CHM, MATR3, GDNF, BORA, ERLIN1, RPL31, NRP1, IFT81, HOXA5, TTC31, FIRRM, RRM2, ZNF136, OGFOD3,
OPN3, RARA, FRYL, HSF2, RUNDC3B, EMC10, KIF1C, TBL1X, ATP9B, HOOK1, GRAMD1A, RPS16, ZNF215, NKD1, WARS1, ZNF512, TRIP4, MRM1, ANO6, PLVAP, ATP13A3, HILPDA, KAT5, CHP1, INPP5E,
SEC23IP, RASIP1, GARS1, CORO7, PCBD1, GEMIN2, POLR1B, SLC18B1, COPS6, PSMA3, CAAP1, ACTG1, SH2D2A, ANKRD26, SFMBT1, PPCDC, STEAP2, GTF3C3, TMEM144, SP8, NCOA2, SLC25A30, FBXO48, PIP4K2B, YBEY,
NBPF3, CACNA2D4, CENPV, RPS6KB2, AP1S2, FKRP, SEC31A, ANGEL2, WDHD1, POP7, LYPLAL1, RPUSD1, SMAD5, ALG6, MASP2, SETX, ZNF599, NFKBIA, ZNF519, VPS4A, WDR76, HEATR5A, GGCT, ZNF709, BBS4,
DUSP18, STARD4, RIPK4, RUVBL1, FIS1, ODF2, LIN9, KLHL21, CHMP4A, UBE2O, NPPC, SF3B4, SNX21, DEDD2, IFT57, NKX3-1, SLX4IP, AKR1D1, TSC1, SNX7, KIN, FAM117A, ETV3, CENPO, GEMIN6,
ACKR2, LRRC37B, ZNF540, FNBP1L, BFAR, MCCD1, TOM1, THUMPD3, ESCO2, KIF18B, ID4, UGP2, C8G, ZNF555, ACOT9, ZBTB38, POPDC1, PCYT2, SLC4A7, PPP1R12A, ID1, PHLPP2, ECD, ZNF276, NINL,
EP400P1, ULK4, TMCC1, RIPK1, SAMD4B, B3GAT3, ZNF2, TYSND1, HDAC9, PDCD2, MPP1, SLC35H1, MTA1, CLN5, TPX2, AP3M1, ATG2A, ZC3H12A, PTPN14, HACE1, EZH2, COMMD1, ATL3, DOCK7, TCF3,
AHI1, SIAE, KIF16B, SMAD7, MOAP1, LAS1L, GCA, LSM10, CCNJ, RAB24, CIP2A, XXYLT1, ETV2, NDUFS2, MCCC1, RALBP1, RNF5, RPS8, SOWAHC, IMPDH1, RCN1, COX20, SLC46A1, CNTROB, PPP5C,
WDR87, OVOL3, ZDHHC16, RPL6, FIGNL2, FZD4, YEATS4, DAP3, KRABD5, ZNF558, MEIS1, PCMTD2, TUBA1C, MAEA, SPRYD3, PUS3, ZNF281, USP39, RFWD3, MINDY1, BRD8, MED10, MNAT1, RUNX1T1, RSBN1L,
USP42, KCP, MAP7D1, SLC30A7, LIPT2, PRDM11, FGF18, TNIP1, KIF22, PIGK, SUMO2, CCDC38, CCDC83, RBMX, PDE6G, ATP5PB, PER1, COX18, EIF4G1, INTS13, LGALSL, SRP54, RNF167, NCBP3, BLTP1,
P3H2, PRKN, PLXDC2, NHSL3, ADAM10, LIMS1, PPP2R3A, TAF9B, RNF216, ASB3, APOBEC3C, FKBP3, FAHD2A, PKD2, TMEM120A, STT3B, KHNYN, PTPA, NAA50, PRMT1, PGS1, SRGAP3, CMTR2, SPTLC2, TTC3,
CCDC124, TTC39A, HECA, ZNF100, MIF, CBX3, GSTK1, STT3A, SFXN4, ARRB1, MYO5C, CD300LG, ELAVL1, CMSS1, CDK9, TVP23B, ARMH3, AGAP3, MBTD1, NPTX2, CCNI, CLVS2, SLC25A48, VIM, FLCN,
SPA17, ZNF789, DCBLD2, CHD2, OSR2, CIZ1, EIF1, IGFBP5, RBIS, TK1, PSMB1, TPRA1, WDFY2, SLC43A1, PIM2, RNMT, ARAF, SUGCT, LMO4, RLIG1, RGS20, NRXN3, MAGEF1, DFFA, ROCK1,
MLH1, MYO1E, OTUD7B, RBBP6, DGKZ, AAMP, NAPEPLD, TRA2B, NSDHL, PIGH, CC2D1B, SLC44A1, PCMTD1, FAM107B, WHR1, BARX2, MVP, PIAS4, HSF1, EIF1AX, MAP1LC3A, SCYL3, BRAF, LIN7C, SLC16A6,
PLOD1, APPBP2, HMGCR, NHLRC3, MCCC2, RGL2, HDDC3, GCDH, OBSL1, METTL27, ARHGEF9, OPRL1, DCAKD, FAM50B, CDC20B, PIDD1, XPC, TIGD5, DRAP1, KIF17, RAD52, DENND10, CA8, C8orf82, PUS7,
C7orf25, CHD6, FAAP24, TMEM169, NELFB, IFITM1, PAXX, HOXD10, LPIN3, MAP2K2, TRIB1, HINT3, AOPEP, TMSB15B, CPEB2, CDC73, PDE5A, LZTS2, UBE2E3, APEX1, FYCO1, C2orf42, MAP3K12, ATP5PD, PIGC,
SREK1, UHRF2, ATF6B, TMEM126A, MYOM2, RFC2, TRIM35, BIRC2, PITX2, OSTC, ERV3-1, PLOD2, PRDX4, REXO2, PCDH18, ESYT1, ACAD10, RPL27, EXOSC3, ALAD, PIK3R1, DOCK4, UCKL1, GON7, C19orf12,
FARP1, PXK, PPIE, CHRNA5, VMA21, AAAS, ATG9A, DNAJC19, PRDX3, GTF2H5, HSPE1, PGAP2, AP1G1, SVIL, CACNG6, GSTM4, ALG11, MTOR, STXBP2, B4GALNT3, SHC2, ARL8B, PDCD6, PLEKHH1, ZNF749,
CHSY1, CLSPN, EAPP, BBX, ZNF461, TAF6, ASH2L, FOCAD, MYADM, RETREG3, APOBEC3D, XRCC3, GLMP, ZNF169, ZNF487, CREB3, TMEM248, CYP51A1, RAP2C, TMF1, EIF4E3, MED22, SLC15A4, FIGNL1, KLHL27,
PYGO2, DEDD, MAN2A1, GALNT7, PIP4P1, ITGA3, KRT10-AS1, ZNF529, STOML2, PARP6, HIVEP1, EEF2K, PCCB, DOCK5, ATRAID, SHQ1, SLC35A3, ACP6, TANGO6, PDE4B, CGN, MARS1, PPP2R3C, MAD2L1, ZCCHC10,
ZNF343, TARBP2, CEP104, GCLC, DNAJA1, SPEM1, TBCE, SLC25A19, IFI27L1, KHDRBS1, NUP35, ST20, CDK5RAP3, TMEM14C, F2R, KMT2B, PNPLA3, CDHR2, ITPKA, ST6GALNAC3, ZNF443, LTBP3, TMEM243, PRKRA, CEP70,
AK1, NIN, WNT10A, MAST2, NAA35, IPO11, TOB1, MTMR10, SPPL2B, KIF18A, QTMAN, LAMTOR5, DNMT3B, TPRN, ZNF688, STK38, EFHC1, SOX2, ABCC10, ARL4A, SPOCK3, OVCA2, MRPL18, UFC1, PET100,
RILP, FHDC1, NT5DC1, DLGAP4, RASA1, ZNF692, WLS, UNC5B, RNF138, RELCH, NCOR1, CAMK1D, C19orf38, RNF146, GAPDH, RPS6KB1, C1orf35, FNDC3B, TULP4, ADH5, ZDHHC7, COA6, RPL23A, PHYH, CARD11,
CALM3, STX16-NPEPL1, PPP1R14B, ZNF696, MX1, HIVEP3, MED13, CFAP20DC, DBNL, RBP1, NEK4, HEBP1, DCXR, SLC39A10, SMYD2, HSD17B8, CA13, OXLD1, SH3BGRL3, CDCA5, GPR180, NDUFA10, FBRSL1, COPB2, FMNL1,
NR0B1, ACAA1, SIK2, ARL6IP1, LSS, PKDCC, CRIPAK, ACLY, THEM6, ZNF274, MYO19, SLCO4A1, SERPINE2, NF1, ZNF160, CALM2, GTF2H3, ZNF345, TXNIP, PTGR3, KIAA1549, MPST, JMY, SRSF5, DUT,
CHKB, PRR12, CNOT10, EID2B, NFATC2IP, L2HGDH, DHRS1, CCDC43, CDC25A, ANKMY1, CRLS1, ARF5, CLSTN1, RAB20, ARL5A, CMC1, PPID, ZNF74, ALMS1, EFNA1, SPRYD7, ACAT1, RMC1, CDC16, CENPU,
ARGLU1, MDH1, WDR19, FAM187A, MRPL39, RPP25L, INTS7, ATP11C, SENP2, FPGS, SHMT1, METTL25B, ARID1A, TAMM41, BORCS7, MFSD2A, GTF2H4, ZNF586, UGCG, GMFB, PPP1R16B, KIF5B, DUSP14, MIR9-1HG, CMTM4,
CPOX, PRR15L, SLC19A2, FBXL5, TBCK, KDM1A, MTCH2, TMEM64, ISL1, WDR25, HYOU1, FUS, COQ8A, PRPS2, PRICKLE4, CDK1, NUP54, NARS2, PTGR2, TUT4, ESYT2, BZW2, NUAK2, RPS9, ZNF77,
FZD7, GIPC1, NAF1, MAP1B, APPL2, AKT1, IFI35, CENPE, ALG14, B3GNT2, FAM234A, NBEAL1, CDKL1, TK2, PABIR2, GMPR2, C17orf100, FSIP1, COA3, GNAI2, EIF5, JAK2, ZIC5, ZNF71, CCDC125,
ZNF248, BCAS4, KCTD12, MND1, RAD50, B3GNT8, ITGB2, MTR, STIMATE-MUSTN1, DUSP19, LONRF1, GXYLT1, ZNF260, BMP8A, PHF3, SLC47A1, TERF2IP, RAD9B, UQCC6, KIAA0586, RTTN, FASTKD5, ZNF653, POT1, TMEM42,
ZBTB18, OPA3, ARHGAP31, STARD3, G3BP1, CYC1, MRPS12, MROH8, SDE2, ERCC3, FXYD5, CEBPZ, EIF1B, ASDURF, REX1BD, FEM1B, YAP1, DKKL1, TOR1B, ZKSCAN3, SNX11, MRPS11, PHF1, RDX, UNC93B1,
ZNF75A, PSMD13, C17orf58, SPATA22, MRPS22, PARS2, MARCHF2, TXNDC15, LAMP2, ZNF414, SNAPC4, TBCD, ZNF597, ZBTB48, FOXI3, VTA1, NT5C, TOLLIP, PIGQ, PCYT1A, ME2, PRSS27, KTN1, GASK1A, MARK2,
LIPE, MRPS31, ZNF680, RBFOX2, TBC1D7, USF2, EIF6, NSL1, API5, STXBP4, SCAMP3, EPHA7, SMARCE1, FGFR1, EIF3K, TSHZ2, FOXP2, MCTS1, CCS, EXT2, SLC7A2, APBA2, HMG20B, RABGEF1, DIS3L2,
IFI30, ATG16L2, ROBO1, RNF113A, BCL2L11, SLC12A4, PREB, RNF166, RNF186, CXCL2, CHST11, ERAP1, KCNS3, LRBA, PDK3, QARS1, RUVBL2, IPO4, SCAMP5, WWOX, RBL1, FBXO25, UBR5, IFNGR1, TM2D2,
WDR6, KRABD4, EXOSC10, FPGT, HEATR5B, TMEM63B, TTI2, MAP3K20, ZNF266, DUS3L, CRAT, RPS7, HSPD1, ADORA2A, NPRL3, ZNF507, TOPORS, NLE1, ABL2, SHOC2, ACTN2, MKS1, WDR47, NIPA1, STX10,
LBR, PUSL1, RXYLT1, S100A16, RNF130, ZNF711, CHRNA7, RGS16, FMNL3, RAD51, DEPDC7, FZD5, UQCRH, TOX2, ZNF713, FBXO24, MARS2, CBLN3, HEXA, AIP, TLNRD1, CZIB, CEP126, NME1, UBA5,
RPGRIP1, LRP6, KCTD11, GLI4, FUT9, LMAN2L, NASP, LBH, PALD1, DCUN1D2, EPHB1, ENTREP3, DDX46, MAP2K3, RAB18, RNPS1, JOSD2, POLR2D, PDXDC1, NHERF1, EML4, STX4, PTPN13, GPLD1, BMPR2,
FNBP1, FN3KRP, CLPB, SDF4, UTP11, MORF4L1, TNNI3K, RASSF7, EFCAB13, ALG13, ERN1, PRKACB, PAFAH1B1, PIGV, POLR2B, VPS13C, FES, AGFG2, TRIM46, RBM45, PRPF6, MAP3K7, CFAP97, EIF4A1, RBM14,
CBX8, MELK, PIGU, STOX2, STK26, SLC25A1, TEAD4, AHSA2P, LIN37, CCND2, URGCP, NIFK, INO80E, DNAJC8, PKP1, ALDH3A2, GBX2, CARF, COPS5, DLL4, EML6, TRIM7, ASF1B, DIS3, POMP,
ZRANB2, MDGA1, DDR1, PRDX1, FEM1A, UBE2F, OGFOD2, PLEKHJ1, LACTB, UBE2A, MCMBP, PLCG1, ZNF527, CALD1, ZWINT, TPR, SERINC3, IWS1, ZNF589, RPL14, NDRG1, DNAJB9, IKBKB, NSUN6, MECOM,
TAF4, FBXO38, GLCCI1, MRPS5, NMD3, C6orf141, STK16, RBM18, OLIG2, CSTF1, HAGH, H2BC18, DPP7, TMEM126B, DIXDC1, TOMM40L, SLC25A37, MRPS34, ADAT1, KLHDC3, MYD88, INPP5K, OSTF1, ZNF346, ZFP91,
THOC1, ROM1, NUP153, SYMPK, ZNF34, UTP15, SLC1A4, RRP1B, NEU1, TLK2, RPS6KA5, ZNF24, SDF2L1, PLEKHF1, AK9, MARCHF3, THAP7, AHCYL2, FBXL2, ZMYM2, SAFB, CBR4, CKAP2L, NR1H3, PLEKHG4,
BCAR3, AK8, DRC3, HINT2, ZNF823, SIDT2, ELK1, RIC8B, PTP4A3, ORC3, GOLIM4, BTG3, ZNF280C, DYRK4, SYT1, HEATR6, LGR5, APH1A, DNAJB6, METTL5, C2orf68, ARID3B, PPFIA1, ENTPD4, DCAF16,
ZHX2, OSGIN2, ADRM1, CTU1, CYTH2, TM7SF2, LARS2, TOR1A, XRCC6, FAABTP, LRRC8B, MCPH1, HK2, ZFTRAF1, SRSF2, TXNDC9, ZNF500, LMAN1, TBC1D14, PITHD1, RAB27A, CCNY, SKIC2, MRPL22, DLST,
SHPK, SEMA4F, ATG5, RPL19, ARRB2, FCGRT, WNT3, TBC1D9B, RNF227, KLF13, CRIM1, ECPAS, FBXL17, TBC1D16, NDUFAB1, MGST3, TGFB1, ATRN, YME1L1, TRAK2, DST, OCEL1, RIBC2, MRPL13, SRSF10,
TRNP1, IL5RA, NDUFA12, ZNF326, UNC13B, PARP16, MAX, ASL, TPM2, ZC3H15, TPM1, MYH11, GTF2A1, ERI2, PIP5KL1, PSPH, HEBP2, SEH1L, PPP3R1, CCDC150, TMEM120B, ZNF546, PRICKLE3, DDIT3, GPT2,
CRY2, MFN2, MRPL43, GPR143, JMJD1C, PARN, BAMBI, SERTAD2, PHF21A, TBL1XR1, GMPS, DMAC2, PIK3C3, LRRC1, GPRASP1, C11orf98, IL15RA, ZNF736, HERC5, NEMP2, DDX39A, NUDT9, GALNT18, TOP2A, SLC39A5,
RAB22A, TIMM22, CLASP1, FAF1, TCEAL9, COMMD3, KPNB1, CNGA1, ANKRD24, MBNL3, SGTA, RSRC1, RELN, BUB3, PPP6R3, HIF1A, STXBP5, LAMTOR1, CD2AP, ZDHHC13, HYCC1, ANKRD13C, LTAP1, RICTOR, TCF4,
LMAN2, MRPS14, MCM3AP, MBNL1, CPEB3, PPP1CB, TBCC, KRT17, SNRPC, TUSC3, PHGDH, APBB2, DIAPH3, VAMP4, VPS11, DBR1, EPOR, RCC2, HSD11B1L, FAM168A, WDFY1, DIPK1A, CHIC1, ZNF551, PABPC4,
KIAA1143, WDR48, TRAPPC6B, SLFN11, GRHL3, NOP9, POMGNT2, NLGN2, BAP1, NMU, SAV1, NAT10, DMD, SF3A1, TRIM28, OSCAR, REPIN1, ZNF20, STX6, MOCS1, ZNF790, PTGES2, ARMC8, QKI, PECR,
RADIL, C1orf50, GNB1L, CETN3, KREMEN1, IMMP2L, UTP3, RNF19A, ARID4A, TNPO1, CHN1, SIRAL1, CSRNP1, PRAP1, NDUFA7, ZNF654, FBXL16, RRP9, BRAP, EEF1E1, ZNF267, PCIF1, SLC33A2, SH3RF1, CHMP7,
MECR, FGF22, BPNT1, ANKRD39, FBXL3, CHD5, CRY1, HMBOX1, SPCS3, COX6A1, ZNF821, ZNF562, PPA1, SFR1, RPS21, MZT2A, PCSK5, SLC6A17, MSH6, RFTN1, ELF2, TFAM, PLD2, AFF1, PODNL1,
OSBPL11, NUDCD2, SNX2, CDC42EP2, LYSET, UBE2Q1, BUD13, HNRNPF, SNRK, GINS4, FBXL18, SAE1, ACSL4, GAMT, RABGAP1, SHLD2, DVL3, CKB, DNAAF8, PFN4, TRIM37, PARK7, DSC2, FAM120C, EDEM2,
PHF5A, TRMT61A, MRPS17, ZNF202, TDP2, HEY1, JARID2, EXOC4, SNRNP70, PPY, ASF1A, ANKEF1, MKRN2, RBM26, MIB1, CRYZ, VPS35L, ABHD17A, TWIST1, GPAT4, C4orf33, NDE1, TRIM16L, CYP2E1, DIP2B,
EXTL3, GPR176, TBC1D9, DYRK3, GNAZ, MED15, BTK, SPAST, WNK3, CAPZA2, DEPP1, ETFDH, TMEM53, CRYBG3, C1D, MEIS3, DHFR2, MPZL3, GSTA4, PEA15, PHTF2, CTSO, TXLNA, NSUN2, CFAP126,
NCOA3, LFNG, RBM25, PICK1, OSBPL6, PPIL6, NUB1, CASP9, DERA, SLC1A5, RNF141, REEP2, FAM162A, CTU2, RBM24, MICU1, ABRAXAS2, CCDC32, ATAD3A, KHDC4, GPD1L, PROX1, PLSCR3, C2orf76, SUCLG1,
RPA1, TECPR1, FKBP4, SLC38A9, ISOC1, LAMC1, HNRNPA3, CBX5, PRLHR, DRAM2, KYAT3, SIPA1L1, SORL1, OSGEP, WIPI1, YTHDC1, MID1, CXCL3, AIG1, OXNAD1, NAA80, DSCC1, TRIM24, PWWP3A, KCTD18,
ATP23, KAZN, PEDS1, DNAJC24, MED9, MRPL44, TRPT1, TBX3, SLC25A23, COX8A, DPYSL3, LAYN, SACK1D, C2orf69, OLA1, UNC79, IER5L, C1QBP, CDKN2AIP, SLC35B2, RNF224, POFUT4, NAE1, TMEM219, BBC3,
CRISPLD2, HNRNPD, PRKCQ, AP2M1, LPCAT4, SP1, TPT1, FEM1C, SPTY2D1, CUL7, PIGN, PLCB4, SLC30A6, DBN1, ADIPOR2, NFS1, EXT1, TSC22D1, NDUFA9, TENM3, RPS18, TUBGCP2, PSMD2, SLC9A2, ZNF587B,
COL6A1, SETMAR, NEK1, TAOK3, CCT4, DNAJB1, RPL7A, ZNF81, DNAJC1, ZBTB12, CERS2, OLFML2B, BCAT1, CDV3, ATP5MC2, FYRD1, RNF187, RAB11B, SMYD5, RANBP3, ACO2, MAPK14, MKKS, GADD45GIP1, PPAT,
LTBP4, WBP4, TYW5, POLDIP2, VARS2, TRIM8, HSPG2, BRPF3, BMP4, DDA1, PIBF1, QRSL1, ZSCAN26, YES1, PRMT3, TRIM56, ZBTB1, PAQR5, POLR1A, RPL10, SYNJ2, LTN1, DOC2A, LSM1, BICDL1,
NSUN4, EFHD1, UBXN2A, IP6K1, MLXIPL, MYBL2, TMA7, GNPNAT1, DPYSL4, CYFIP1, PRAME, TRAIP, SIRT3, VPS37C, CREBBP, CRTAP, RASD2, MTUS1, FAM156A, PHKA2, LEMD2, PLIN3, APEX2, SLC25A10, PCBP2,
GART, RNF4, RCC1, PIP4K2C, TRIM2, EML5, KDM5B, TRIP10, MAP3K2, ALS2, TSSK3, RBBP5, DGUOK, EIF4E, ACHE, TTC7A, SLC25A26, AKIRIN1, TNFRSF10C, MON1A, FMO5, KRIT1, TMPO, ARHGEF1, MTBP,
PDK1, NFKB2, GLRX3, KIF23, EML2, TMEM214, NUMBL, ZNF783, TAF11, NOM1, MYPOP, TEX10, ITGB5, SURF4, REXO1, EAF2, ACD, SUPT7L, RHNO1, TVP23C, RACGAP1, ANKZF1, SEC22A, SURF2, TSPAN4,
TENT5A, MMACHC, TTC12, FERRY3, COL19A1, TNFRSF10B, DPY19L3, EEA1, MCC, MSL2, UFL1, TUBA1B, CXCL12, INTS10, IRS2, TIMELESS, FHOD1, COL11A2, HSPBP1, TGFBR3, ZNF420, FAM9B, HES1, POLD3, ISCU,
CISH, RHBDD1, HAUS4, PARD6B, SLC20A1, SAT1, PCNT, TTYH3, AVPI1, TPM4, RPL29, ZC3H6, PAPSS1, CBFA2T2, ASB8, ADAMTS7, DNAL1, CEP57L1, IMMP1L, TUT7, LNPEP, SSU72, TMX1, FZD8, FAM13B,
AP4B1, MCM9, CCNF, ARVCF, ANTXR1, TIMM10B, PMS1, MON1B, MKRN1, MOCOS, CRYZL1, PGRMC1, USHBP1, KNTC1, TCEA1, ANXA4, ZNF670-ZNF695, TCTN1, SEPTIN11, RBM8A, RRAGC, SLC12A7, RAB8B, PINX1, MRPS9,
SRSF7, SARS2, WDR45B, RNF149, PKN3, SLC43A2, ARL5B, RPS19, USE1, LIFR, CEP135, NUTM1, PMPCA, MED6, EPHA4, GPBP1L1, ALDH3B1, NDOR1, DPH7, CYB5B, SAMD10, PGD, WDR4, TMX2, CUEDC2,
TAF9, C21orf58, GSK3B, SIRAL2, PPWD1, METTL25, SFXN1, SLC10A7, GUCD1, KIF21A, ACOT7, CASC3, PGRMC2, GPR160, VARS1, NOL6, HNRNPH2, ATP2A2, KDM4B, ABHD3, DPF1, C12orf60, EFCAB11, NSMF, SMIM20,
H4C1, GFM2, GLS, FZD6, TXN, RAB3D, PTDSS2, MAPK8IP3, KDM2A, PCID2, TAF12, WASHC5, INSR, TSFM, YRDC, DEGS1, ZNF133, ASPA, RND3, LCMT1, FAHD1, NPTX1, PHACTR2, NELFE, GGPS1,
WNT2B, FOSL2, HNRNPDL, ZNF19, EBF2, GRK6, TMEM203, PCDH9, ENGASE, EXD2, CCHCR1, POLM, AIFM1, SIN3A, CRCP, TMEM68, PKIG, FOXA3, LARP4B, SLC2A1, PRPF19, TRNT1, MRNIP, TATDN1, WDR35,
DUSP28, TMEM80, SSR4, ERCC6L, MARCHF6, ZNF282, SACK1G, AMOT, HHAT, RPUSD4, CDK12, RPLP2, TBC1D15, SND1, CANT1, RER1, ANKRD7, SELENON, CHST7, ERCC6L2, PIERCE2, JTB, PSMB5, UROD, VBP1,
TXNL4A, GGNBP2, NUP98, ROR1, FEN1, CFAP53, EIF4G2, CNOT6, MSRA, CTIF, ZNF335, KLHL11, CTCF, ECE2, SKAP2, PI4KA, CFAP99, VPS8, DMXL2, FAM114A2, TMEM39A, RRP8, USP25, PRAF2, UPF3B,
RNF19B, CAGE1, PROCR, HAUS2, DNTTIP2, HS3ST1, ATP5F1A, ELOVL4, CEMIP2, PANK2, CSTF2, FAR2, ATAD2B, SLC25A22, MT2A, ATP2A1, NCAPG, TSR1, METTL26, SHLD3, SALL1, CRLF3, ZFX, SGMS2, ZNF214,
AQP4, TROAP, LRR1, POLR3B, KLF2, PDIK1L, TTF2, C18orf32, KCNJ2, GARIN5A, BAZ2B, METTL4, SUPV3L1, MYO7A, ZCCHC4, ARHGAP45, TIPARP, FAM120B, PRORP, RPL34, MCM7, TMEM41B, POC1B, GGT7, AFF3,
SFT2D1, SLC71A1, STX8, PSTK, RHBDL1, IL17RC, PSD, TLCD5, SETD1A, EMSY, NACA, NTMT1, AANAT, LDLRAP1, TMEM38A, BMP2K, CCDC88B, CDC45, TRPM7, MCU, TRIQK, WHAMM, GBA1, PCDH7, CNOT9,
NR4A3, CDT1, POLR3E, SMARCD1, PRXL2B, MAP3K11, WFDC3, IVNS1ABP, PANK1, KDELR3, ABHD17C, FBF1, MAVS, LARP6, CASZ1, MYZAP, TIGD7, UFSP1, PSEN2, BRAT1, EPB41, SRP19, SNX8, RPS6, S100A14,
NTHL1, BOP1, ADAM23, NDRG3, LDHB, LMO7, CLIC3, CCNE1, CEP78, LSM2, TTLL7, CASP3, RNF7, AUH, MAP3K13, USP3, AIF1L, TTC21A, ANAPC10, ZNF473, PEX11G, MRPS24, WDR45, ZFP37, CDC25B,
XRCC1, PSMB6, AP5Z1, CTSC, CALU, CNTD1, RIMKLA, SDHC, USP20, CPTP, ZFP41, TOP1, ZFHX2, TGFBR3L, DEPDC1, SLC35A1, REXO5, EXOC8, HDGF, SFI1, USP45, PEX14, DNAAF4, EIF3H, ARG2,
HMGN3, QTGAL, NUDT18, CFAP20, ADD1, OSBPL9, WDR33, THOC5, KPNA5, POLR2I, CERK, RNF135, FAAH, PDHA1, CFL2, CADPS2, FAM47E, MXD4, IFIH1, PTK2, MEF2A, DGKQ, COL12A1, GNA11, ZNF25,
ZNF341, ZZEF1, COTL1, RAB2B, ZNF221, BIRC5, TNFRSF21, ARID4B, TP53BP2, FOSB, TMEM167B, SPIDR, ACAA2, CD151, BOD1, PHLDA3, CARM1, NR1D2, FLNB, E2F4, TDRD7, ERCC8, SF3B5, PPP2R2A, CEP83,
CPVL, VSTM2A, PGP, GRSF1, VPS53, ODAD2, RBM34, RNF151, COX10, ITFG2, KLHL8, RAB11A, C14orf132, TRAPPC2, PIH1D2, LRRC27, MRPL55, RPL35A, NEIL1, LLGL2, CYP2J2, ZNF35, STXBP3, A3GALT2, CLINT1,
POLN, MTHFSD, B3GALT6, RCOR1, ZNF324B, SMIM8, TBC1D13, STARD7, TSKU, ANKRD33B, TCHP, RBM15, RTF1, PLCD4, UBE2K, AKAP8, RINT1, CHURC1-FNTB, TMEM208, YY1AP1, SASS6, NDUFB9, KCNAB2, UIMC1, NDUFB1,
PRSS56, UBTD1, PRXL2A, CSTPP1, SYNCRIP, PDGFC, MFSD11, ADPRS, ALDOA, GNPTG, DTD1, TKT, RNF25, TTLL6, BACH2, TCTN3, ZNF236, TARS3, HYAL2, RAVER2, FHIP1B, LARS1, MSH3, EXOG, RGS5,
TRPC4AP, HPCAL1, MRPS6, SLC31A1, IDS, AKAP19, PIN1, RHOBTB3, PEX5, PAPOLG, ZGPAT, PRMT5, IGSF11, SLC38A6, RHBDD3, TOR1AIP1, C1GALT1, SCML2, TXN2, SYCE2, POLR2M, CCM2L, CHD1L, STEAP1B, EPHB2,
SMIM29, MTREX, C9, BBOF1, RECQL4, CCDC186, PSEN1, CRTC1, KIF6, TRIM32, TSPO, CYLD, NPC2, SF3A2, NUP43, MEPCE, RABEPK, NCBP2, ZNF445, ZNF613, YJU2, CMPK1, AGER, IL4I1, ZNF354A,
TIAM2, TRIB3, SFXN2, TNFRSF10D, SIL1, GORASP2, GNAQ, GOLGB1, ADCY3, MTHFD1, CCDC134, TMEM131L, PTPN2, DNASE2, MPHOSPH9, TMED3, RBMXL1, TBXAS1, SMPD2, TTC38, NUCLEOLIN, ZNF526, RABL3, KCTD2, TUBB4B,
SLC25A42, DAAM1, NFYC, AK2, ZNF704, HSP90AA1, ZNF181, ACP1, PARP4, MAP2K6, GPN1, WDR36, PHF8, DNAJB11, MEF2D, SNRPA1, RAB1B, CENPT, RAB8A, H2BC21, PTPRS, RAD23A, RNF34, XRCC5, RNASEK-C17orf49,
DMWD, TBC1D8, LRRC8D, ZWILCH, SPATA4, UQCRQ, ABRACL, PCOLCE2, PPP2CA, SYN2, RGMA, ARCN1, GABPB2, SF1, MYO6, CD55, WRNIP1, CNP, CCNC, CCT3, MPRIP, PCBP4, PROSER2, RPL13A, SPMIP5,
SEC13, PACRG, SRM, SUDS3, IDE, AP1B1, ZMYM6, ZNF668, FIG4, HINFP, STK35, SLC37A1, ABHD14A, SLC25A51, FAM151B, EIF2B5, UEVLD, SUPT3H, RLF, CFB, KRI1, RRAGD, NFATC4, MRPL36, DHX38,
SLC39A3, PRIMPOL, ARID5B, MUTYH, TEX22, PPIL4, BSCL2, WNK1, TPP2, TTLL13, TYK2, RAB11FIP5, SLC35F5, NXPE3, HAS3, USP21, COXFA4L3, MEN1, RPL23, NDFIP2, HIGD1A, ZNF441, OTUB1, ZNF774, LCA5,
PHF10, COG3, LGR4, SPIN2B, BMPR1A, GTF2B, SFT2D2, NDUFAF7, EXOSC5, ITGB1BP1, MARCHF7, NSMCE1, RIMOC1, ATPAF1, ASPSCR1, FOXD3, PITRM1, RPL36AL, RPL17-C18orf32, TMTC3, RARG, ZC2HC1A, ARMC7, MLLT3, MPDZ,
ISG20, BRMS1, PRKDC, PERP, TIMM23B, NHP2, NSA2, TMEM223, TXNRD1, CCDC121, FNTB, UBE3D, R3HCC1L, LHFPL2, GATA6, PCK2, VTI1B, SH3BP5L, TMEM9, SPON1, RBM15B, LRIG3, MAD2L1BP, HEMK1, DUS1L,
CCDC174, FOXN2, KDELR1, MKI67, SMG9, ATF2, NICN1, CRBN, NDUFA3, SPC24, PIK3R4, BPNT2, RARB, CSF1, THOC2, GPC1, DNMT1, PMM1, DNASE1L2, CNNM4, MAPT, HSPA13, RUFY3, SYP, GALT,
TBX20, RYK, FBXL4, DNPH1, AASDH, ACOX1, COX15, MAPKAP1, CTR9, MEA1, TOB2, MRPL11, ZNF875, HMGXB4, HMGCLL1, GZF1, FAM222A, RPS29, GEMIN5, CHAMP1, NOB1, ZSCAN16, ZBTB3, ERGIC1, TRPS1,
NDC80, LHPP, ENOPH1, UTP25, HDAC10, WASL, HEXB, AP5S1, DAPK3, CSNK1G3, ZIC3, SLC26A10P, SLC25A17, TOP3B, PPIA, INO80D, ZNF878, CXXC1, SPSB4, TM2D1, SLC6A6, CCNDBP1, ERP44, POLR3GL, RPL11,
INSIG2, C11orf65, HOXD13, JSRP1, RPS4X, ALG12, ACYP2, SNU13, FTH1, SPTBN4, FBXO15, JAK1, C19orf47, AGPAT5, ING5, MPP3, C3orf38, SLC12A2, ZNF695, MBD1, SARS1, FAM3A, CHST3, GTPBP8, BRCA2,
JAK3, SLC35E3, MYO18A, IL6ST, GOLGA2, GTF3C6, MGAT1, SIGIRR, AXIN2, DNAJC22, PMEL, MROH1, VHL, ZNF620, CD164, TIMCC, YIPF1, RAB21, FLRT3, SON, CYSRT1, SOCS6, PRR14, ZNF598, CRK,
ZNF518A, RPL28, UHMK1, BRF2, PANO1, GOLT1B, CTSL, ATP1A3, ASS1, TIPIN, ITPRIP, CIAO2B, AP4E1, TGIF2, ZNF436, ARHGEF25, PRKCH, IMMT, APIP, GFPT1, CPE, BRWD1, ALDH16A1, BACH1, SPAG1,
SLC17A7, OSBPL3, ZNF621, YTHDC2, CD276, SLC6A12, RCL1, FOXJ2, TPD52, ALG2, POLL, ZNF329, KIFBP, KCNQ5, CIAO1, ZBTB34, TMEM161A, GLRX2, RWDD3, MCRS1, PDLIM5, CHAC2, RECK, SZRD1, ADCK5,
COX14, SLC20A2, XRN2, ZBTB5, NAGA, STX5, NSMCE4A, EXD3, TMEM18, UBE4A, TSR3, DUS4L, ABL1, NPHP1, CUTA, SLC1A3, RNF41, SLX4, LCMT2, ULK3, SZT2, ZNF3, TPGS2, IFT52, PARP1,
KCNQ2, CUX1, VPS41, RIOK3, MYO10, NDUFS1, SEC14L2, ACTR8, ZC3H7A, DPY30, ATP5PO, ZNF514, MAPK11, FLAD1, NAA25, CEP350, RPS2, FBXO34, CWC27, NOTCH2NLA, NUDT1, BBLN, PLAGL1, ULK1, TARS2,
LSR, TMEM131, NPM3, GPKOW, MYCBP2, PLCG2, DNM3, ZNF277, CHIC2, DRC4, H2BC12, ZNF639, PAFAH1B2, TYW3, ZDHHC5, SMPD4, ZNF608, CCNL2, ST3GAL5, RNF2, MCM5, AQP11, GNS, MCIDAS, ABCB7,
EIF2B1, GCH1, SPICE1, SEMA3C, KATNBL1, MSTO1, GLG1, EME1, BRK1, GLE1, ADNP, SSC5D, VKORC1, GTF2IRD1, ZSCAN22, CNOT7, ZNF177, LYRM2, SURF6, ZNF331, CCAR1, F12, AKIRIN2, R3HDM1, RIBC1,
XIAP, CHURC1, ABCD1, LIMA1, UBL7, ERMARD, BOLA3, SLC27A6, TMEM50B, SERTAD3, NCOA5, LRIG1, UCHL3, ACTN4, EFEMP2, RAB5IF, CHD1, RAB2A, FAM131A, SPMAP2L, NOLC1, ALDOC, BLMH, CEP41, URB2,
MRPL46, NTNG2, TNFSF13, B9D1, CIC, INO80B, RUNDC1, MYL6, LAG3, SPIRE2, UNC119B, NBPF12, PCNX2, IFT122, IFT70A, RAB3IP, SLC16A4, ZFP91-CNTF, RMDN3, PAXIP1, RWDD2B, PRRG4, PUF60, MIS12, MRPL30,
GPX4, PLBD2, EEF1AKMT2, EMG1, DPM1, PLK2, GTF2A2, MTMR9, PMM2, MAGI3, STAG2, ACOT13, TEX52, DTWD2, RMP64, LETM2, TSSK6, PLAG1, MAPK6, LRRC75B, NDUFS6, PITPNC1, PHB1, TNK2, GOLGA1,
MAFG, SCYL1, INTS5, RXRA, RUNX1, TFB2M, FAM3C, CERS5, GCC1, PLK4, NOVA2, DCAF11, GABARAPL2, STKLD1, EMC4, ZBTB37, PSMD3, ENTPD5, SRSF6, POLR2G, HCN2, ISL2, ATAD2, ID2, ENOX2,
TMEM209, DDX21, EEF1A2, MAP4K1, SYAP1, TAPBP, KXD1, KLHL20, SH3GL3, SLC35B3, PRPH, TBC1D19, ARHGEF37, ATL2, SYDE1, NUP93, UBE2D3, FGF11, CENPW, KIFC2, FTCDNL1, TAB2, RABIF, PCCA, DPF3,
SFT2D3, HIPK1, FABP3, TRAPPC4, EPB41L4B, CYREN, AKAP9, C2orf92, CA2, KANSL1, GNA13, WDR13, DHX9, TUBGCP4, RPS10-NUDT3, LRRC40, KIT, MICAL2, NMRK2, AFG2B, TADA3, ATP6V0D1, CCDC127, SNX19, MAN1A2,
GPR162, YWHAG, HOXC4, GSPT1, TBX18, SPNS3, ZBTB45, ZNF830, DENND4C, RNF170, NPHP4, MGAT2, RND2, NUP85, PEX11B, KCNIP3, WDR1, GDPD5, SPOCK1, OTULIN, NDFIP1, ACTR3B, IL1R1, ILF3, LRRD1,
PUM3, FUCA1, PSMC3, NR2F1, HNRNPH3, AFMID, TOM1L2, RNF222, ENDOV, TBX4, METAP1, DNAAF9, UBE4B, CWF19L2, ARHGAP24, PLEKHG5, BBS7, EPRS1, CREBZF, NECTIN2, CIRSR, MADCAM1, SLU7, PLA2G12A, ZNF550,
EMC1, MRPS18C, BAG3, KRABD2, CD81, IFT25, LRRC8E, TRIT1, PPP1R37, HSPA1A, ZNF614, EXOC3, ELAVL2, TCTN2, TAF1D, CCDC14, SMG6, ZNF337, ZNF79, NDUFB11, EPPK1, BBS9, ITFG1, PTTG1IP, NAP1L4,
TBX6, USP4, C1QTNF6, CLHC1, ADSS1, NFYB, HNF4G, HSP90AB1, PEX2, DYNC1LI1, COP1, SLC30A3, MAP3K4, SEMA4B, SAMD11, GLT8D1, RFXANK, DGKE, ACAP2, ANKS1B, MTFP1, DCAF15, SPRY2, NLRX1, TACC1,
ITPR3, PGK1, ITPR1, RTN4, CYB5A, APP, SLC35D1, MORF4L2, HDAC2, ASXL1, UBXN11, ZNF219, RPS26, HSPA12A, TMEM154, SPATA21, RPL37A, DONSON, SRRM3, PPP6C, BANP, FKBP2, IQANK1, ATG10, ZNF706,
UBE2D2, CLN8, ZNF669, VILL, JKAMP, SCAF4, SCN8A, MFSD1, TERB1, TSLIG3B, OAT, COPG1, CKS1B, ARHGAP12, MKRN2OS, NOXA1, EPN2, BECN1, CCNK, MAST3, RFK, ZNF594, SLC26A11, BCOR, EEFSEC
